Set: lymphadenitis
Species: Homo sapiens
Database: Harmonizome dataset GWASdb SNP-Disease Associations
Link: http://jjwanglab.org/gwasdb/gwasdb2/gwasdb2/go_trait/DOID:1602
Set type: disease
Association: gene-disease associations by manual GWAS curation
Measurement: genetic association by data aggregation from genome-wide association and other genetic association studies

Genes (113):
- ITPKC (inositol-trisphosphate 3-kinase C)
- BLK (BLK proto-oncogene, Src family tyrosine kinase)
- FCGR2A (Fc gamma receptor IIa)
- PREX1 (phosphatidylinositol-3,4,5-trisphosphate dependent Rac exchange factor 1)
- KCNN2 (potassium calcium-activated channel subfamily N member 2)
- CENPU (centromere protein U)
- SLC35F5 (solute carrier family 35 member F5)
- IRF8 (interferon regulatory factor 8)
- IL1RAP (interleukin 1 receptor accessory protein)
- TECRL (trans-2,3-enoyl-CoA reductase like)
- BUD31 (BUD31 spliceosome associated protein)
- ZSCAN25 (zinc finger and SCAN domain containing 25)
- ATP5MF (ATP synthase membrane subunit f)
- MED30 (mediator complex subunit 30)
- HLA-DRA (major histocompatibility complex, class II, DR alpha)
- LDLRAD3 (low density lipoprotein receptor class A domain containing 3)
- SGCD (sarcoglycan delta)
- NAALADL2 (N-acetylated alpha-linked acidic dipeptidase like 2)
- CADPS (calcium dependent secretion activator)
- DNM3 (dynamin 3)
- PRKAB1 (protein kinase AMP-activated non-catalytic subunit beta 1)
- ZFHX3 (zinc finger homeobox 3)
- PELI1 (pellino E3 ubiquitin protein ligase 1)
- SLC39A13 (solute carrier family 39 member 13)
- GCOM1 (GCOM1, MYZAP-POLR2M combined locus)
- CLEC3A (C-type lectin domain family 3 member A)
- ZNF655 (zinc finger protein 655)
- PTCD1 (pentatricopeptide repeat domain 1)
- TFCP2 (transcription factor CP2)
- TMEM233 (transmembrane protein 233)
- TANC2 (tetratricopeptide repeat, ankyrin repeat and coiled-coil containing 2)
- ZNF717 (zinc finger protein 717)
- MLIP (muscular LMNA interacting protein)
- CD40 (CD40 molecule)
- CASK (calcium/calmodulin dependent serine protein kinase)
- RIMS2 (regulating synaptic membrane exocytosis 2)
- KCNK3 (potassium two pore domain channel subfamily K member 3)
- CACNA2D4 (calcium voltage-gated channel auxiliary subunit alpha2delta 4)
- ERC2 (ELKS/RAB6-interacting/CAST family member 2)
- NCK2 (NCK adaptor protein 2)
- TLL1 (tolloid like 1)
- DELEC1 (deleted in esophageal cancer 1)
- VIL1 (villin 1)
- RAB4B (RAB4B, member RAS oncogene family)
- FHIT (fragile histidine triad diadenosine triphosphatase)
- SMC5 (structural maintenance of chromosomes 5)
- RAPGEF1 (Rap guanine nucleotide exchange factor 1)
- FSTL4 (follistatin like 4)
- BTBD1 (BTB domain containing 1)
- LOC100130301
- HLA-DOB (major histocompatibility complex, class II, DO beta)
- SNRPA (small nuclear ribonucleoprotein polypeptide A)
- ROBO1 (roundabout guidance receptor 1)
- SHC4 (SHC adaptor protein 4)
- LOC100287329 (uncharacterized LOC100287329)
- PPM1L (protein phosphatase, Mg2+/Mn2+ dependent 1L)
- PXDNL (peroxidasin like)
- DDX60L (DExD/H-box 60 like)
- ZNF536 (zinc finger protein 536)
- CLCN3 (Cl-/H+ antiporter 3)
- LOC285692
- DAB1 (DAB adaptor protein 1)
- EBF2 (EBF transcription factor 2)
- PROKR2 (prokineticin receptor 2)
- MKLN1 (muskelin 1)
- ROR2 (ROR family WNT receptor 2)
- HLA-DQA2 (major histocompatibility complex, class II, DQ alpha 2)
- RBP2 (retinol binding protein 2)
- COL4A2 (collagen type IV alpha 2 chain)
- NUMBL (NUMB like endocytic adaptor protein)
- TSBP1 (testis expressed basic protein 1)
- PDGFD (platelet derived growth factor D)
- ERBB4 (erb-b2 receptor tyrosine kinase 4)
- RELN (reelin)
- RDH16 (retinol dehydrogenase 16)
- GABRR1 (gamma-aminobutyric acid type A receptor subunit rho1)
- TTC1 (tetratricopeptide repeat domain 1)
- EGLN2 (egl-9 family hypoxia inducible factor 2)
- MYRIP (myosin VIIA and Rab interacting protein)
- CADM1 (cell adhesion molecule 1)
- HS6ST3 (heparan sulfate 6-O-sulfotransferase 3)
- HLA-DQB2 (major histocompatibility complex, class II, DQ beta 2)
- HEG1 (heart development protein with EGF like domains 1)
- DLK1 (delta like non-canonical Notch ligand 1)
- MAD1L1 (mitotic arrest deficient 1 like 1)
- LOC100507291
- CSMD1 (CUB and Sushi multiple domains 1)
- ARPP21 (cAMP regulated phosphoprotein 21)
- ERAP1 (endoplasmic reticulum aminopeptidase 1)
- FLT1 (fms related receptor tyrosine kinase 1)
- HCG23 (HLA complex group 23)
- BMPER (BMP binding endothelial regulator)
- EPB41L4B (erythrocyte membrane protein band 4.1 like 4B)
- ALDH1A2 (aldehyde dehydrogenase 1 family member A2)
- HNRNPA3 (heterogeneous nuclear ribonucleoprotein A3)
- PRKN (parkin RBR E3 ubiquitin protein ligase)
- PTPN4 (protein tyrosine phosphatase non-receptor type 4)
- HEATR5B (HEAT repeat containing 5B)
- PRICKLE1 (prickle planar cell polarity protein 1)
- LINC01630 (long independently transcribed non-coding RNA 1630)
- SCGN (secretagogin, EF-hand calcium binding protein)
- MTCH2 (mitochondrial carrier 2)
- ZFPM2 (zinc finger protein, FOG family member 2)
- FAM184A (family with sequence similarity 184 member A)
- CLEC4A (C-type lectin domain family 4 member A)
- NCOA5 (nuclear receptor coactivator 5)
- KLC1 (kinesin light chain 1)
- CARMIL1 (capping protein regulator and myosin 1 linker 1)
- SLC6A6 (solute carrier family 6 member 6)
- CCDC186 (coiled-coil domain containing 186)
- HRH2 (histamine receptor H2)
- TDRD1 (tudor domain containing 1)
- FAM167A (family with sequence similarity 167 member A)
